vascular endothelial growth factor signaling pathway
Homo sapiens, Rat Genome Database Pathway Ontology annotations

The VEGF family plays key roles in angiogenesis and lymphangiogenesis. Through their receptors, VEGFs can initiate a diverse and complex network of signaling cascades. Deregulation of VEGF-mediated pathways, mostly through upregulation of VEGF expression, has been implicated in a number of conditions, primarily cancer.

Identifier: PW:0000243
Parent terms: is a growth factor signaling pathway; part of cardiovascular system homeostasis pathway
Child terms with annotated genes: altered vascular endothelial growth factor signaling pathway (3)
Evidence codes: EXP inferred from experiment; IDA direct assay; IEA electronic annotation; IMP mutant phenotype; ISO sequence orthology; ISS sequence or structural similarity; TAS traceable author statement

Genes annotated directly (24):
- PRKCZ (protein kinase C zeta): TAS PMID:17658244
- SH2D2A (SH2 domain containing 2A): EXP from PID; TAS PMID:17658244; IEA from KEGG
- NRP1 (neuropilin 1): EXP from PID; TAS PMID:15563310; TAS PMID:16633338
- VEGFB (vascular endothelial growth factor B): TAS PMID:16633338
- VEGFC (vascular endothelial growth factor C): EXP from PID; TAS PMID:15563310; TAS PMID:16633338
- VEGFA (vascular endothelial growth factor A): IDA PMID:18221855; TAS PMID:15563310; TAS PMID:16633338; 4 more
- SHB (SH2 domain containing adaptor protein B): EXP from PID; TAS PMID:17658244
- FYN (FYN proto-oncogene, Src family tyrosine kinase): EXP from PID; TAS PMID:17658244
- VEGFD (vascular endothelial growth factor D): EXP from PID; TAS PMID:15563310; TAS PMID:16633338
- FLT4 (fms related receptor tyrosine kinase 4): EXP from PID; TAS PMID:15563310; TAS PMID:16633338
- PRKCB (protein kinase C beta): TAS PMID:17658244; IEA from KEGG
- PGF (placental growth factor): TAS PMID:16633338
- EGLN1 (egl-9 family hypoxia inducible factor 1): TAS PMID:14597660
- FLT1 (fms related receptor tyrosine kinase 1): EXP from PID; TAS PMID:16633338; ISO PMID:15785231
- PRKCD (protein kinase C delta): EXP from PID; IMP PMID:15541367
- HIF1A (hypoxia inducible factor 1 subunit alpha): TAS PMID:15563310; ISO PMID:18614764
- PTK2 (protein tyrosine kinase 2): TAS PMID:17658244; IEA from KEGG
- PLCG1 (phospholipase C gamma 1): EXP from PID; TAS PMID:17658244; IEA from KEGG
- EGLN2 (egl-9 family hypoxia inducible factor 2): TAS PMID:14597660; TAS PMID:15563310
- CCL2 (C-C motif chemokine ligand 2): ISS PMID:14693680
- EGLN3 (egl-9 family hypoxia inducible factor 3): TAS PMID:14597660
- NCK1 (NCK adaptor protein 1): EXP from PID; TAS PMID:17658244
- PRKCA (protein kinase C alpha): EXP from PID; TAS PMID:17658244; IEA from KEGG
- KDR (kinase insert domain receptor): EXP from PID; TAS PMID:15563310; TAS PMID:16633338; 5 more

Genes annotated directly: EXP from PID; IEA from KEGG (15):
AKT1 CDC42 MAP2K1 MAP2K2 MAPK1 MAPK11 MAPK14 MAPK3 MAPKAPK2 NOS3 PIK3CA PIK3R1 PXN RAF1 SRC

Genes annotated directly: EXP from PID (45):
AKAP1, ARF1, BRAF, CALM1, CALM2, CALM3, CAMKK2, CAV1, CBL, CDH5, CTNNA1, CTNNB1, DNM2, FBXW11, FES, GAB1, GRB10, GRB2, HGS, HSP90AA1, HSP90AB1, IQGAP1, ITGAV, ITGB3, MAP2K3,
MAP2K6, MYOF, NCK2, NEDD4, NRP2, PAK2, PDPK1, PRKAA1, PRKAA2, PRKAB1, PRKACA, PRKAG1, PTK2B, PTPN11, PTPN6, PTPRJ, RHOA, ROCK1, VCL, VTN

Genes annotated directly: IEA from KEGG (53):
- PRKCG (protein kinase C gamma)
- PPP3CB (protein phosphatase 3 catalytic subunit beta)
- SPHK1 (sphingosine kinase 1)
- PLA2G4A (phospholipase A2 group IVA)
- SHC2 (SHC adaptor protein 2)
- PLCG2 (phospholipase C gamma 2)
- NFATC2 (nuclear factor of activated T cells 2)
- PPP3CA (protein phosphatase 3 catalytic subunit alpha)
- PLA2G2D (phospholipase A2 group IID)
- PLA2G4E (phospholipase A2 group IVE)
- MAPKAPK3 (MAPK activated protein kinase 3)
- PIK3CG (phosphatidylinositol-4,5-bisphosphate 3-kinase catalytic subunit gamma)
- NFAT5 (nuclear factor of activated T cells 5)
- PLA2G10 (phospholipase A2 group X)
- RAC1 (Rac family small GTPase 1)
- PLA2G12A (phospholipase A2 group XIIA)
- NRAS (NRAS proto-oncogene, GTPase)
- NFATC4 (nuclear factor of activated T cells 4)
- PIK3CB (phosphatidylinositol-4,5-bisphosphate 3-kinase catalytic subunit beta)
- PLA2G3 (phospholipase A2 group III)
- HSPB1 (heat shock protein family B (small) member 1)
- RAC2 (Rac family small GTPase 2)
- MAPK13 (mitogen-activated protein kinase 13)
- PLA2G4B (phospholipase A2 group IVB)
- MAPK12 (mitogen-activated protein kinase 12)
- PLA2G2C (phospholipase A2 group IIC)
- PLA2G12B (phospholipase A2 group XIIB)
- RAC3 (Rac family small GTPase 3)
- PIK3CD (phosphatidylinositol-4,5-bisphosphate 3-kinase catalytic subunit delta)
- PPP3R1 (protein phosphatase 3 regulatory subunit B, alpha)
- AKT3 (AKT serine/threonine kinase 3)
- KRAS (KRas proto-oncogene, GTPase)
- NFATC1 (nuclear factor of activated T cells 1)
- AKT2 (AKT serine/threonine kinase 2)
- PLA2G1B (phospholipase A2 group IB)
- PLA2G6 (phospholipase A2 group VI)
- PLA2G2E (phospholipase A2 group IIE)
- NFATC3 (nuclear factor of activated T cells 3)
- CASP9 (caspase 9)
- PLA2G2A (phospholipase A2 group IIA)
- PIK3R3 (phosphoinositide-3-kinase regulatory subunit 3)
- PIK3R5 (phosphoinositide-3-kinase regulatory subunit 5)
- PPP3CC (protein phosphatase 3 catalytic subunit gamma)
- JMJD7-PLA2G4B (JMJD7-PLA2G4B readthrough)
- PLA2G2F (phospholipase A2 group IIF)
- PPP3R2 (protein phosphatase 3 regulatory subunit B, beta)
- PIK3R2 (phosphoinositide-3-kinase regulatory subunit 2)
- SPHK2 (sphingosine kinase 2)
- HRAS (HRas proto-oncogene, GTPase)
- BAD (BCL2 associated agonist of cell death)
- CHP2 (calcineurin like EF-hand protein 2)
- PLA2G5 (phospholipase A2 group V)
- PTGS2 (prostaglandin-endoperoxide synthase 2)
